cataract 31 multiple types
Mus musculus, Alliance of Genome Resources disease annotations

A cataract that has material basis in heterozygous mutation in the CHMP4B gene on chromosome 20q11.

Identifier: DOID:0110265
Synonyms: CHMP4B-RELATED DISORDER; CPP3; CTPP3; CTRCT31; posterior polar cataract 3
Parent terms: is a autosomal dominant disease; is a cataract
Evidence codes: IEA electronic annotation

Associated genes (1):
- Chmp4b (charged multivesicular body protein 4B): implicated via orthology, IEA based on CHMP4B (Hsa)
